Gene set: Acne
Species: Homo sapiens
Database: Harmonizome dataset DisGeNET Gene-Disease Associations
Description: A chronic disorder of the pilosebaceous apparatus associated with an increase in sebum secretion. It is characterized by open comedones (blackheads), closed comedones (whiteheads), and pustular nodules. The cause is unknown, but heredity and age are predisposing factors. (Experimental Factor Ontology, EFO_0003894)
Link: https://www.disgenet.org/browser/0/1/0/C0702166
Set type: disease
Association: gene-disease associations curated from genetic association studies
Measurement: genetic association by data aggregation from genome-wide association and other genetic association studies

Genes (174):
ANGPTL4, KLRC4, FIRRM, SERPINB2, SLCO2A1, RREB1, IL23R, HSD17B3, IL1RN, SERPINA1, LGALS7B, NLRP3, MMP2, RETN, CYP17A1, XIAP, GNLY, DNMT1, APOC3, CAV1, PAGR1, SERPINE1, GLI3, L1CAM, PPARD,
BDNF, HLA-B, PSTPIP1, TLR9, AGA, IL18BP, COMT, POR, HDAC9, PTGS2, SEMA4B, HSD3B2, CCR5, IL10, UROD, PTPRC, SOX9, TNF, GPT, XYLT1, MAP2K7, AIP, DEFB4B, KLK3, NAP1L2,
CCL7, SH3PXD2B, RNASE7, NOD2, GPR101, ABCC6, SLC9A6, S100A7A, H6PD, CYP19A1, IL6, GP1BB, DEFB1, TIMP2, ABCB1, SETBP1, SREBF1, PAPPA, CD83, ARVCF, TLR4, SEMA4A, CRH, DEFB4A, CSTPP1,
HIRA, HSD3B1, CD79A, NR3C1, PCNX3, PLXNA2, PRKACA, AR, CCL5, IL1A, HPGD, PINX1, PSMD6, FGFR2, SMIM10L2A, IGF1, ADHFE1, ANGPTL3, DCD, C4A, LCN2, PSAT1, USP8, CXCL8, IL18,
TBX1, TNFSF12-TNFSF13, ADIPOQ, ACE, PAPSS2, LEP, STAT4, SULT1A1, GAST, IL1B, UBAC2, WNT4, LGALS7, S100A7, ECM1, PAEP, TNFSF12, TNFRSF1B, JMJD1C, HDAC8, FAS, SMIM10L2B, ST8SIA4, UBE2E1, MEFV,
CAMP, SOD1, IL17A, SLC52A1, SEC24C, WNT10A, LHCGR, MEIS2, SUGCT, MIP, NPEPPS, APH1A, CDH23, ENPP1, CALCA, CHI3L1, MBTPS2, FOXO3, GALNS, ITGAX, LOC102723407, ERAP1, CCR1, PLAG1, LPL,
IL12A, ANXA6, RPS10, LYZ, NOD1, TLR2, F2RL1, LPIN2, UBASH3B, LOC102724971, SFPQ, VDR, DNAH11, FOXO1, PPARG, IGFBP7, ESR1, TTN, MAPK8, NR1I2, EEF1D, ABCD2, PROS1, UFD1
